monocyte aggregation
Sus scrofa, Gene Ontology annotations

The adhesion of one monocyte to one or more other monocytes via adhesion molecules.

Identifier: GO:0070487
Synonyms: mononuclear phagocyte aggregation
Parent terms: is a leukocyte aggregation
Aspect: biological process
Evidence codes: IEA electronic annotation

Genes annotated directly (2):
- BMP7 (bone morphogenetic protein 7): involved in, IEA
- CD44 (CD44 molecule): involved in, IEA
